negative regulation of clathrin-dependent endocytosis
Arabidopsis thaliana, Gene Ontology annotations

Any process that stops, prevents or reduces the frequency, rate or extent of clathrin-mediated endocytosis.

Identifier: GO:1900186
Synonyms: down regulation of clathrin coated pit-dependent endocytosis; down regulation of clathrin-dependent endocytosis; down regulation of clathrin-mediated endocytosis; down-regulation of clathrin coated pit-dependent endocytosis; down-regulation of clathrin-dependent endocytosis; down-regulation of clathrin-mediated endocytosis
Parent terms: is a negative regulation of receptor-mediated endocytosis; is a regulation of clathrin-dependent endocytosis
Regulates: negatively regulates clathrin-dependent endocytosis
Aspect: biological process
Evidence codes: IDA direct assay; IEA electronic annotation

Genes annotated directly (5):
- AT1G21660 (Chaperone DnaJ-domain superfamily protein): involved in, IEA
- AT4G12770 (Chaperone DnaJ-domain superfamily protein): acts upstream of or within, IDA PMID:29511054 | involved in, IEA
- AT4G12780 (Chaperone DnaJ-domain superfamily protein): acts upstream of or within, IDA PMID:29511054 | involved in, IEA
- AT4G36520 (Chaperone DnaJ-domain superfamily protein): involved in, IEA
- AUL1 (auxin-like 1 protein): involved in, IEA
